iModulon: Singlet-7 iModulon
Species: Pseudomonas aeruginosa PAO1
Database: iModulonDB, dataset precise411
Category: Singlet
Method: independent component analysis of an RNA expression compendium
Expression variance explained: 0.07%

Member genes:
- PA1664: hypothetical protein
